Organism: Homo sapiens
Source: Harmonizome dataset COSMIC Cell Line Gene CNV Profiles
Set type: cell line
Association: gene-cell line associations by copy number variation of gene across cell lines
Measurement: copy number variation by microarray

High copy number (236):
PAK1IP1 PRP4K MIR5689 TEX56P SMIM13 ERVFRD-1 ECI2 MAK TFAP2A FAM217A SYCP2L C6orf52 LINC00518 NEDD9 TMEM14C TMEM14B GCNT2 ELOVL2 GCM2 HIVEP1 TMEM170B OFCC1 EDN1 ADTRP HULC
SLC35B3 LOC100506207 TBC1D7 LOC100130357 PHF14 COXFA4 SNORA67 SCIN ARL4A ETV1 MEOX2 VWDE TMEM106B AGMO POM121L12 THSD7A DGKB PER3P1 NSUN2 VOPP1 SRD5A1 LRRC14B PLEKHG4B SEC61G UBE2QL1
LANCL2 EXOC3-AS1 MIR4457 PDCD6 SDHA CLPTM1L MIR4635 AHRR IRX2-DT NKD2 CCDC127 SLC12A7 LOC100506688 IRX4 IRX2 LOC100996325 MIR4277 SLC9A3 CEP72 MED10 SLC6A19 NDUFS6 MIR4454 MIR4456 TPPP
EXOC3 SLC9A3-OT1 MRPL36 TRIP13 LINC02145 IRX1 SLC6A3 TERT ADAMTS16 CFAP90 EGFR-AS1 SLC6A18 SDHAP3 LOC728613 LPCAT1 CCT5 MARCHF6 ROPN1L-AS1 ANKRD33B ATPSCKMT FASTKD3 EGFR DAP MTRR ROPN1L
ZDHHC11 CMBL BASP1-AS1 C5orf22 MIR4458 DROSHA MIR4636 TARS1 LOC729506 TAS2R1 LOC100506548 SNORD123 RETREG1 BASP1 SEMA5A MARCHF11 SNORD72 RPL37 SUB1 TTC33 LOC340113 ZNF622 RXFP3 NPR3 CARD6
PRKAA1 AMACR MROH2B PTGER4 MYO10 LOC401177 SLC45A2 C1QTNF3 C7 PLCXD3 IL7R GDNF SLC1A3 EGFLAM FYB1 OTULINL LIFR C6 C9 LOC100130744 MIR4637 EGFLAM-AS4 MIR3650 DAB2 ANKH
GDNF-AS1 SPEF2 WDR70 DNAH5 RICTOR CPLANE1 NUP155 EGFLAM-AS2 LOC100506639 LOC153684 GHR CCL28 TRIO ZBTB35 RIMOC1 LOC100132356 NIPBL HMGCS1 CAPSL OSMR OXCT1 LOC648987 ANXA2R FBXO4 LOC646719
TMEM267 CCDC152 SELENOP LMBRD2 UGT3A1 MRPS30 RANBP3L PAIP1 FBXL7 MIR580 C5orf34 SKP2 UGT3A2 RAI14 BRIX1 TTC23L AGXT2 HCN1 PRLR DNAJC21 FGF10 RAD1 NNT LOC340107 ZNF654
C3orf38 HTR1F CGGBP1 MIR5688 CHMP2B ELOVL2-AS1 POU1F1 MIR4795 EPHA3 CADM2-AS2 CADM2 VGLL3 PHACTR1 MIR1208 MIR4278 TENT4A LOC442132 BRD9 ADCY2 MTMR12 MIR4279 ZFR ADAMTS12 LOC285692 PDZD2
GOLPH3 CTNND2 LSP1P3 CDH6 PRDM9 CDH10 PMCHL1 CDH9 GUSBP1 CDH18 CDH12

Low copy number (1):
FFAR3

Gene set: 647-V
